Cell type: CD8+ T cell, Spleen, Undefined
Species: Homo sapiens
Database: CellMarker 2.0
Cell Ontology: CL:0000625
Papers: Drug-eluting immune checkpoint blockade antibody-nanoparticle conjugate enhances locoregional and systemic combination cancer immunotherapy through T lymphocyte targeting. Biomaterials 2021 (PMID 34678650)
Tissue: Spleen
Condition: Undefined

Marker genes (1):
- CD8A (CD8 subunit alpha): reported as CD8; experiment (PMID 34678650)
